Gene list: HP_ABNORMAL_EATING_BEHAVIOR
Species: Homo sapiens
Database: MSigDB 2026.2.Hs, Human Phenotype Ontology
Description: Abnormal eating behavior. Abnormal eating habits involve excessive or insufficient consumption of food, or any other abnormal pattern of food consumption. []
Exact source: HP:0100738

Members (125):
ABCC8 ACAT1 ACBD6 ADCY3 ADNP AGPAT2 ALMS1 ARID1A ARID1B ARID2 ASH1L ATP10A ATP5F1B BBS9 BRAF BSCL2 CACNA1A CASZ1 CDK13 CHD8 CLCNKB CRELD1 CTNNB1 DHPS DNM1
DPF2 DPYD ELP2 EZH2 FAM177A1 FASTKD5 GABRD GNAS GPR101 GRB10 GRN HERC2 HNF1A HSPG2 HTT IFT74 IL6 INPP4A KCNAB2 KCNJ10 KCNJ11 LARP7 LEP LEPR LRRC7
LUZP1 MAGEL2 MAN1B1 MAN2B2 MAPT MBD5 MC4R MEIS2 MEN1 MKRN3 MMP23B MN1 MYT1L NDN NEXMIF NKX2-1 NPAP1 NTRK2 OCA2 OFD1 PACS1 PCDH19 PCSK1 PDPN PDSS1
PGM2L1 PLA2G6 POMC PPP2R5C PRDM16 PREPL PRKCZ PSEN1 PWAR1 PWRN1 RERE RFX7 RNU2-2 RNU4-2 SATB2 SCN4A SETD2 SH2B1 SIM1 SKI SLC12A3 SLC25A13 SLC2A3 SLC3A1 SLC5A2
SLC7A7 SMARCA4 SMARCB1 SMARCC2 SMARCD1 SMARCE1 SNORD115-1 SNORD116-1 SNRPN SOX11 SOX4 SPEN SRRM2 SUPT16H SYNGAP1 TAF4 TRANK1 UBE3A UBE4B UCP2 YY1 ZFX ZNF699 ZSCAN10 ZSWIM6
